Organism: Caenorhabditis elegans
Source: WormEnrichr library Coexpression Predicted GO Biological Process 2018
Set type: genes predicted for the term from their co-expression with genes already linked to it

Genes (173):
acly-2, agef-1, alkb-8, ama-1, apc-17, atl-1, C01F1.6, cand-1, cars-1, ced-7, cept-2, chc-1, clh-5, clh-6, cls-2, cmtr-1, cnt-1, cogc-1, copa-1, copb-1, copb-2, copg-1, cul-3, cyld-1, daf-2,
daf-8, dagl-2, dhc-1, dhhc-7, dhhc-8, ears-1, eat-17, eat-6, eel-1, egl-10, egl-4, ego-2, emb-8, epg-3, epg-5, F22G12.4, F44E7.4, F46F11.1, F55F10.1, farl-11, fbxl-3, fln-1, fzr-1, gap-3, gck-4,
gcn-1, gcy-28, gei-17, gex-3, gld-4, gon-2, hecd-1, hgap-2, hipr-1, hpo-11, hrde-1, hsp-1, hsp-6, hsp-90, ikke-1, inpp-5K, ints-1, itsn-1, K02F3.2, klf-1, let-363, let-711, let-765, lin-13, lin-36,
lin-41, lpd-3, luc-7L3, M04F3.5, marc-6, mars-1, mdt-17, mel-28, met-2, mrck-1, mrp-7, ncr-1, nhl-2, nkb-1, nmy-2, npp-14, npp-6, npp-9, nprt-1, nsun-2, nxf-1, pad-1, par-1, par-3, par-4,
pcf-11, pde-2, pezo-1, phka-1, phkb-1, pifk-1A, pigk-1, pitr-1, plx-1, pod-2, ppk-3, psme-4, pygl-1, R06F6.8, rabx-5, rbc-1, rde-1, rde-12, rle-1, rme-1, rme-8, rrf-3, sax-2, sax-7, scc-2,
sec-16A.1, sel-2, skn-1, smg-1, smgl-1, snf-6, spl-3, sqd-1, sqv-6, ssl-1, T04A8.7, taf-6.2, tars-1, tat-1, tat-3, tat-5, tbc-14, tbc-9, tftc-1, top-3B, trpp-8, tsg-101, tsn-1, ttc-7, tub-2,
uba-1, ubr-1, unc-11, unc-116, unc-16, unc-40, uso-1, vab-1, vab-10, vps-11, vps-13D, vps-15, vps-35, vps-50, vps-54, W07E11.1, wrn-1, xpd-1, Y54E2A.4, Y59C2A.2, znfx-1, zyg-8, zyg-9

Set: positive regulation of endocytosis (GO:0045807)
